microRNA set: Adenocarcinoma of esophagus
Species: Rattus norvegicus
Database: miEAA, MNDR mature

microRNAs (2):
- rno-miR-133a-3p
- rno-miR-141-3p
